Gene list: Channelopathies
Species: Homo sapiens
Database: Harmonizome dataset DisGeNET Gene-Disease Associations
Link: https://www.disgenet.org/browser/0/1/0/C1720983
Set type: disease
Association: gene-disease associations curated from genetic association studies
Measurement: genetic association by data aggregation from genome-wide association and other genetic association studies

Genes (92):
- ABCC8 (ATP binding cassette subfamily C member 8)
- ABCC9 (ATP binding cassette subfamily C member 9)
- AKAP9 (A-kinase anchoring protein 9)
- ANK2 (ankyrin 2)
- ANO1 (anoctamin 1)
- AQP4 (aquaporin 4)
- ASB10 (ankyrin repeat and SOCS box containing 10)
- ATP1A2 (ATPase Na+/K+ transporting subunit alpha 2)
- ATP1A3 (ATPase Na+/K+ transporting subunit alpha 3)
- ATXN1 (ataxin 1)
- CACNA1A (calcium voltage-gated channel subunit alpha1 A)
- CACNA1C (calcium voltage-gated channel subunit alpha1 C)
- CACNA1D (calcium voltage-gated channel subunit alpha1 D)
- CACNA1F (calcium voltage-gated channel subunit alpha1 F)
- CACNA1S (calcium voltage-gated channel subunit alpha1 S)
- CACNA2D1 (calcium voltage-gated channel auxiliary subunit alpha2delta 1)
- CAV1 (caveolin 1)
- CBLIF (cobalamin binding intrinsic factor)
- CFTR (CF transmembrane conductance regulator)
- CLCA1 (chloride channel accessory 1)
- CLCN1 (chloride voltage-gated channel 1)
- CLCN2 (chloride voltage-gated channel 2)
- CLCN5 (Cl-/H+ antiporter 5)
- CLIC2 (CLIC family member 2)
- CMA1 (chymase 1)
- CNGA3 (cyclic nucleotide gated channel subunit alpha 3)
- CNGB3 (cyclic nucleotide gated channel subunit beta 3)
- EGR1 (early growth response 1)
- FST (follistatin)
- GCK (glucokinase)
- GJB1 (gap junction protein beta 1)
- GLUD1 (glutamate dehydrogenase 1)
- HADH (hydroxyacyl-CoA dehydrogenase)
- HCN1 (hyperpolarization activated cyclic nucleotide gated potassium channel 1)
- HLA-DRB5 (major histocompatibility complex, class II, DR beta 5)
- HSD17B10 (hydroxysteroid 17-beta dehydrogenase 10)
- HSPB2 (heat shock protein family B (small) member 2)
- HVCN1 (hydrogen voltage gated channel 1)
- IDS (iduronate 2-sulfatase)
- INSR (insulin receptor)
- KCNA2 (potassium voltage-gated channel subfamily A member 2)
- KCNA4 (potassium voltage-gated channel subfamily A member 4)
- KCNA5 (potassium voltage-gated channel subfamily A member 5)
- KCNE1 (potassium voltage-gated channel subfamily E regulatory subunit 1)
- KCNE2 (potassium voltage-gated channel subfamily E regulatory subunit 2)
- KCNE3 (potassium voltage-gated channel subfamily E regulatory subunit 3)
- KCNH2 (potassium voltage-gated channel subfamily H member 2)
- KCNJ10 (potassium inwardly rectifying channel subfamily J member 10)
- KCNJ11 (potassium inwardly rectifying channel subfamily J member 11)
- KCNJ18 (potassium inwardly rectifying channel subfamily J member 18)
- KCNJ2 (potassium inwardly rectifying channel subfamily J member 2)
- KCNJ3 (potassium inwardly rectifying channel subfamily J member 3)
- KCNJ5 (potassium inwardly rectifying channel subfamily J member 5)
- KCNJ6 (potassium inwardly rectifying channel subfamily J member 6)
- KCNK2 (potassium two pore domain channel subfamily K member 2)
- KCNK3 (potassium two pore domain channel subfamily K member 3)
- KCNMA1 (potassium calcium-activated channel subfamily M alpha 1)
- KCNQ1 (potassium voltage-gated channel subfamily Q member 1)
- LGALS14 (galectin 14)
- MCAT (malonyl-CoA-acyl carrier protein transacylase)
- MCTS1 (MCTS1 re-initiation and release factor)
- MECP2 (methyl-CpG binding protein 2)
- MT-ATP6 (mitochondrially encoded ATP synthase 6)
- NALCN (sodium leak channel, non-selective)
- P2RX7 (purinergic receptor P2X 7)
- PANX1 (pannexin 1)
- PDC (phosducin)
- PKP2 (plakophilin 2)
- PMM2 (phosphomannomutase 2)
- RYR2 (ryanodine receptor 2)
- SCD (stearoyl-CoA desaturase)
- SCN10A (sodium voltage-gated channel alpha subunit 10)
- SCN11A (sodium voltage-gated channel alpha subunit 11)
- SCN1A (sodium voltage-gated channel alpha subunit 1)
- SCN3A (sodium voltage-gated channel alpha subunit 3)
- SCN4A (sodium voltage-gated channel alpha subunit 4)
- SCN5A (sodium voltage-gated channel alpha subunit 5)
- SCN9A (sodium voltage-gated channel alpha subunit 9)
- SEC61A1 (SEC61 translocon subunit alpha 1)
- SHANK3 (SH3 and multiple ankyrin repeat domains 3)
- SLC16A1 (solute carrier family 16 member 1)
- SLC2A1 (solute carrier family 2 member 1)
- SPG7 (SPG7 matrix AAA peptidase subunit, paraplegin)
- STIM1 (stromal interaction molecule 1)
- TBPL1 (TATA-box binding protein like 1)
- TRPM1 (transient receptor potential cation channel subfamily M member 1)
- TRPM4 (transient receptor potential cation channel subfamily M member 4)
- TRPV4 (transient receptor potential cation channel subfamily V member 4)
- TYRP1 (tyrosinase related protein 1)
- UBE2K (ubiquitin conjugating enzyme E2 K)
- UNC79 (unc-79 subunit of NALCN channel complex)
- UNC80 (unc-80 subunit of NALCN channel complex)
